Organism: Drosophila melanogaster
Source: Alliance of Genome Resources disease annotations
Evidence codes: IEA electronic annotation

Associated genes (1):
- Nup188 (Nucleoporin 188kDa): implicated, CEC (Nup188<10B>) PMID:32275884; CEA (Nup188<10B>) PMID:32275884; CEC (Nup188<6A>) PMID:32275884; 1 more | implicated via orthology, IEA based on NUP188 (Hsa)

Disease: Sandestig-Stefanova syndrome
A syndrome that is characterized by microcephaly, trigonocephaly, congenital cataracts, microphthalmia, facial findings, camptodactyly, periventricular white matter loss, thin corpus callosum, delayed myelination, and poor prognosis and that has material basis in homozygous mutation in the NUP188 gene on chromosome 9q34.
Identifier: DOID:0081272
Synonyms: SANDSTEF
Parent terms: is a autosomal recessive disease; is a syndrome; is a Congenital, Hereditary, and Neonatal Diseases and Abnormalities
